Organism: Homo sapiens
Source: Harmonizome dataset NURSA Protein Complexes
Set type: protein complex
Association: protein-protein complex associations by identification of protein in complex recovered using IP-MS
Measurement: protein complex by immuno-precipitation followed by mass spectrometry

Genes (153):
HSPA5, ZBTB43, NUMA1, NUCLEOLIN, EIF4A2, MAD1L1, MATR3, IQGAP2, PCMT1, WDR33, HSPB1, MDC1, DDX3Y, HNRNPR, POLR1B, C4B, HSPA8, CSTF2, ADAMTS2, HLTF, DDX5, MKI67, DSP, TOP2A, HSP90AB1,
RBMXL1, VIM, KHDRBS1, NAT10, KIF23, SYMPK, TUBA1C, SYCP2L, HSPA6, EXOSC10, RFC5, PTBP1, NONO, EIF2S1, POLR1G, NDRG1, HEATR1, TUBB6, UBTF, MTREX, EFTUD2, RFC2, ZBTB21, SF3B3, PML,
HDAC2, LIG3, RUVBL1, POLR1C, PCBP1, PCBP2, FUS, PRPF19, RPS14, TUBA1B, HNRNPA3, RFC4, SPACA7, BICD2, PRDX2, DKC1, SEPTIN2, DDX3X, ACTG1, NOLC1, HNRNPA1, ECT2, USP39, TUBA4A, PRC1,
HNRNPD, TUBB, RIF1, CDC5L, HNRNPA2B1, RUVBL2, PRKDC, TUBB4B, SNRNP200, DDX23, CFAP45, CSTF1, NOL11, SFPQ, EEF1A2, PARP1, RBBP7, WDR3, RSF1, HK2, CPSF6, HSD17B4, CSTF3, MED25, PRPF8,
HSPA1B, HNRNPU, TBL3, RACGAP1, POLDIP3, LMNA, TUBB2A, NPM1, IQGAP1, TOP2B, XPO4, HSPA2, GTF2H3, TBL1XR1, RBBP4, FIP1L1, GTF2I, POLR1A, RBM15, DDB1, FHL3, CCT3, HNRNPK, DDX17, SRRM1,
SART1, ALG12, FNBP4, PGAM5, DHX15, RPS8, TCOF1, EWSR1, DCD, POLR1E, TUBA3E, TPX2, CPSF3, WDR36, CPSF1, LOC100130283, ALG9, RFC3, MAGEL2, MED30, TAF15, DDX39A, ALDH6A1, CPSF2, TRIM39,
HSP90AA1, ERCC2, ACTL6A

Gene set: CBC183 (BICD2)
